convergent extension involved in gastrulation
Danio rerio, ZFIN single-gene phenotypes, by affected structure or process

The morphogenetic process in which an epithelium narrows along one axis and lengthens in a perpendicular axis usually resulting in the formation of the three primary germ layers, ectoderm, mesoderm and endoderm.

Identifier: GO:0060027
Parent terms: is a embryonic morphogenesis; is a convergent extension; part of gastrulation
Child terms with annotated genes: convergent extension involved in neural plate elongation (10); dorsal convergence (22); mediolateral intercalation (6); convergent extension involved in somitogenesis (2); convergent extension involved in notochord morphogenesis (3)
Aspect: biological process

Genes whose perturbation gives this phenotype (60):
- bbs4 (Bardet-Biedl syndrome 4): (disrupted) WT + MO1-bbs4 ZDB-PUB-071009-3
- ptges (prostaglandin E synthase): (delayed) WT + MO2-ptges ZDB-PUB-060113-2
- prickle1a (prickle homolog 1a): (disrupted) WT + MO1-prickle1a ZDB-PUB-030728-18; (process quality) WT + MO1-prickle1a ZDB-PUB-110518-11
- dnaaf11 (dynein axonemal assembly factor 11): (disrupted) AB/TU + MO1-dnaaf11 ZDB-PUB-080616-15
- wnt5b (wingless-type MMTV integration site family, member 5b): (disrupted) WT + MO1-wnt5b ZDB-PUB-080102-1; (disrupted) WT + MO1-wnt5b ZDB-PUB-050718-9; (disrupted) wnt5b<ta98/ta98> ZDB-PUB-030408-5; 4 more
- dsg2.1 (desmoglein 2, tandem duplicate 1): (disrupted) TL + MO1-dsg2.1 ZDB-PUB-120117-1
- wnt11f2 (wnt 11, family member 2): (disrupted) wnt11f2<tx226/tx226> ZDB-PUB-030408-5; (disrupted) wnt11f2<tx226/tx226> ZDB-PUB-030728-18; (disrupted) TU + MO2-wnt11f2 ZDB-PUB-080616-12; 7 more
- ptenb (phosphatase and tensin homolog B): (disrupted) AB/TU + MO1-ptenb ZDB-PUB-110518-6; (disrupted) ptenb<hu1435/hu1435> + MO1-ptenb ZDB-PUB-110518-6
- ptpra (protein tyrosine phosphatase receptor type A): (disrupted) ptpra<hu3334/hu3334> ZDB-PUB-100302-20; (disrupted) WT + MO1-ptpra ZDB-PUB-100302-20
- fzd2 (frizzled class receptor 2): (disrupted) WT + MO2-fzd2 + MO3-fzd2 ZDB-PUB-010807-16; (disrupted) WT + MO2-fzd2 + MO3-fzd2 ZDB-PUB-030408-5
- lats2 (large tumor suppressor kinase 2): (disrupted) AB + MO1-lats2 ZDB-PUB-091023-62; (disrupted) AB + MO2-lats2 ZDB-PUB-091023-62
- sinup (siaz-interacting nuclear protein): (delayed) WT + MO1-sinup ZDB-PUB-181127-92
- gdf3 (growth differentiation factor 3): (decreased occurrence) WT + MO2-gdf3 ZDB-PUB-140604-3; (decreased occurrence) WT + MO5-gdf3 ZDB-PUB-140604-3
- lats1 (large tumor suppressor kinase 1): (disrupted) AB + MO1-lats1 ZDB-PUB-091023-62; (disrupted) AB + MO2-lats1 ZDB-PUB-091023-62
- dsc2l (desmocollin 2 like): (disrupted) TL + MO4-dsc2l ZDB-PUB-120117-1
- iqgap3 (IQ motif containing GTPase activating protein 3): (disrupted) WT + MO1-iqgap3 ZDB-PUB-150820-4; (disrupted) WT + MO1-iqgap3 + MO5-tp53 ZDB-PUB-150820-4
- ppp1r12a (protein phosphatase 1, regulatory subunit 12A): (disrupted) AB/TU + MO3-ppp1r12a ZDB-PUB-180701-9
- mmp14b (matrix metallopeptidase 14b (membrane-inserted)): (disrupted) WT + MO2-mmp14b ZDB-PUB-080422-11
- gpc4 (glypican 4): (disrupted) gpc4<m119/m119> ZDB-PUB-991102-11; (disrupted) gpc4<m119/m119> ZDB-PUB-080422-11
- ptpn11a (protein tyrosine phosphatase non-receptor type 11a): (disrupted) WT + MO2-ptpn11a ZDB-PUB-080102-1
- kank3 (KN motif and ankyrin repeat domains 3): (decreased process quality) WT + MO1-kank3 ZDB-PUB-120306-19
- mmp14a (matrix metallopeptidase 14a (membrane-inserted)): (disrupted) WT + MO4-mmp14a ZDB-PUB-080422-11
- diaph2 (diaphanous related formin 2): (disrupted) WT + MO1-diaph2 ZDB-PUB-081028-11; (disrupted) WT + MO2-diaph2 ZDB-PUB-081028-11
- ryk (receptor like tyrosine kinase): (decreased process quality) ryk<nce4g/nce4g> ZDB-PUB-220211-8; (decreased process quality) AB/TU + MO5-ryk ZDB-PUB-220211-8; (normal process quality) ryk<nce4g/nce4g> ZDB-PUB-220211-8
- dhx16 (DEAH-box helicase 16): (disrupted) dhx16<t792/t792> ZDB-PUB-110328-1
- kdm6a (lysine demethylase 6A): (disrupted) EKW + MO2-kdm6a ZDB-PUB-180719-8
- tab2 (TGF-beta activated kinase 1 (MAP3K7) binding protein 2): (disrupted) AB + MO1-tab2 ZDB-PUB-100525-18
- csk (C-terminal Src kinase): (decreased magnitude) WT + MO1-csk ZDB-PUB-061227-31
- bmp2b (bone morphogenetic protein 2b): (disrupted) bmp2b<tc300a/tc300a> (TU) ZDB-PUB-051012-21; (decreased process quality) bmp2b<tdc24/tdc24> ZDB-PUB-211106-4
- kmt2d (lysine methyltransferase 2D): (disrupted) EKW + MO5-kmt2d ZDB-PUB-180719-8; (disrupted) EKW + CRISPR10-kmt2d ZDB-PUB-180719-8; (disrupted) kmt2d<rdu1001/rdu1001> ZDB-PUB-180719-8
- desi2 (desumoylating isopeptidase 2): (disrupted) TU + MO1-desi2 ZDB-PUB-080616-12
- mapk3 (mitogen-activated protein kinase 3): (disrupted) WT + MO3-mapk3 ZDB-PUB-080610-3
- gmnn (geminin DNA replication inhibitor): (disrupted) AB + MO2-gmnn ZDB-PUB-090330-4
- setdb2 (SET domain bifurcated histone lysine methyltransferase 2): (decreased occurrence) WT + MO1-setdb2 ZDB-PUB-140604-3
- bbs1 (Bardet-Biedl syndrome 1): (disrupted) WT + MO1-bbs1 ZDB-PUB-071009-3
- mib1 (MIB E3 ubiquitin protein ligase 1): (decreased process quality) AB/TU + MO1-mib1 ZDB-PUB-220211-8; (normal process quality) mib1<ta52b/ta52b> ZDB-PUB-220211-8; (decreased process quality) mib1<tfi91/tfi91> ZDB-PUB-220211-8; 2 more
- cdt1 (chromatin licensing and DNA replication factor 1): (disrupted) AB + MO2-cdt1 ZDB-PUB-090330-4
- arl13b (ARF like GTPase 13B): (process quality) WT + MO1-arl13b ZDB-PUB-091120-47
- ift38 (intraflagellar transport 38): (process quality) WT + MO2-cluap1 ZDB-PUB-090526-31
- mapk1 (mitogen-activated protein kinase 1): (disrupted) WT + MO1-mapk1 ZDB-PUB-080610-3
- rhoab (ras homolog gene family, member Ab): (disrupted) WT + MO1-rhoab ZDB-PUB-050718-9; (disrupted) WT + MO2-rhoab ZDB-PUB-050718-9
- fer (fer tyrosine kinase): (process quality) WT + MO2-fer ZDB-PUB-140904-3
- tdp2b (tyrosyl-DNA phosphodiesterase 2b): (disrupted) WT + MO1-tdp2b ZDB-PUB-071129-9; (disrupted) WT + MO1-tdp2b + MO2-tdp2b ZDB-PUB-071129-9
- disc1 (DISC1 scaffold protein): (disrupted) WT + MO5-disc1 ZDB-PUB-110901-1
- marcksb (myristoylated alanine-rich protein kinase C substrate b): (process quality) WT + MO1-marcksb ZDB-PUB-130410-29
- nphp4 (nephronophthisis 4): (process quality) WT + MO1-nphp4 ZDB-PUB-110518-11
- vol: (process quality) vol<m712/m712> (AB) ZDB-PUB-970210-6
- numb (NUMB endocytic adaptor protein): (decreased process quality) WT + MO3-numb ZDB-PUB-120306-19
- katnal2 (katanin p60 subunit A like 2): (decreased process quality) katnal2<zf3701/zf3701> ZDB-PUB-220813-3
- ptger4a (prostaglandin E receptor 4 (subtype EP4) a): (delayed) WT + MO2-ptger4a ZDB-PUB-060113-2; (disrupted) WT + MO2-ptger4a ZDB-PUB-060113-2
- apoa2 (apolipoprotein A-II): (disrupted) WT + MO1-apoa2 ZDB-PUB-110110-39
- rack1 (receptor for activated C kinase 1): (disrupted) WT + MO3-rack1 ZDB-PUB-110131-13
- smad4a (SMAD family member 4a): (decreased process quality) smad4a<fci101/fci101> ZDB-PUB-211106-4
- lurap1 (leucine rich adaptor protein 1): (process quality) lurap1<sdu20/sdu20> ZDB-PUB-171109-4
- def6a (DEF6 guanine nucleotide exchange factor a): (disrupted) WT + MO2-def6a ZDB-PUB-111115-2
- pfn1 (profilin 1): (disrupted) WT + MO1-pfn1 ZDB-PUB-081028-11
- appb (amyloid beta precursor protein b): (disrupted) WT + MO1-appb ZDB-PUB-090814-7
- swap70b (switching B cell complex subunit SWAP70b): (disrupted) WT + MO4-swap70b ZDB-PUB-131122-18
- tnika (TRAF2 and NCK interacting kinase a): (process quality) WT + MO1-tnika ZDB-PUB-060703-1
- vangl2 (VANGL planar cell polarity protein 2): (process quality) vangl2<m209/m209> (AB) ZDB-PUB-970210-6; (disrupted) WT + MO1-vangl2 ZDB-PUB-110131-13; (disrupted) vangl2<tc240/tc240> ZDB-PUB-970602-19; 6 more

Further genes annotated to more specific terms (26):
afp4 alcamb cdh2 cfl1 cldne cxcr4a dvl2 dvl3a grk5 has2 hwa lpp lrp5 lzts2a mks1 nphp3 pigp pitx2 porcn prnpb ptk7a rgs3a socs4 tbx16 zeb1b
zeb2a
